# Granulocytes, Ovary

Organism: Homo sapiens
Source: singleCellBase
Tissue: Ovary

Markers, PMID 31320652 (4):
WT1, FST, VCAN, EGR4

Subtypes: Progenitor granulosa cells
Papers: Single-cell reconstruction of follicular remodeling in the Human adult ovary
